# Febrile urinary tract infection

Organism: Homo sapiens
Source: DisGeNET, all sources
Class: Disease or Syndrome

Score below 0.1, mostly text-mined (8):
CRP, ABO, CHI3L1, ICAM1, LCN2, REN, TLR4, ALKBH1

UMLS: C3875265
